Organism: Drosophila melanogaster
Source: Gene Ontology annotations
Aspect: molecular function
Evidence codes: IBA biological aspect of ancestor; IDA direct assay; IEA electronic annotation; IMP mutant phenotype

Genes annotated directly (4):
- Taz (Tafazzin): enables, IDA (part of cardiolipin acyl-chain remodeling) PMID:22941046
- CG33120 (uncharacterized protein): enables, IEA; IBA
- CG8112 (uncharacterized protein): enables, IEA; IBA
- por (porcupine): enables, IMP (has input wg) PMID:15166250

Genes annotated directly: enables, IEA (68):
- Dgat2 (Diacylglycerol O-acyltransferase 2)
- AANATL3 (Arylalkylamine N-acetyltransferase-like 3)
- CG3106 (uncharacterized protein)
- CG17681 (uncharacterized protein)
- Naa30B (N(alpha)-acetyltransferase 30 B)
- Acat2 (Acetyl-CoA acetyltransferase 2)
- CG9447 (uncharacterized protein)
- Gnpnat (Glucosamine-phosphate N-acetyltransferase)
- Mnat9 (microtubule-associated Nat9)
- CG12560 (uncharacterized protein)
- CG5783 (uncharacterized protein)
- CG15628 (uncharacterized protein)
- CG15155 (uncharacterized protein)
- Elp3 (Elongator complex protein 3)
- CG17597 (uncharacterized protein)
- CG14205 (uncharacterized protein)
- mino (minotaur)
- mdy (midway)
- vnc (variable nurse cells)
- CG12170 (uncharacterized protein)
- CG30471 (uncharacterized protein)
- Glyat (Glycine N-acyltransferase)
- AgmNAT (Agmatine N-acetyltransferase)
- Atac2 (Ada2a-containing complex component 2)
- CG5892 (uncharacterized protein)
- Naa20A (N(alpha)-acetyltransferase 20 A)
- Naa40 (N(alpha)-acetyltransferase 40)
- CG33337 (uncharacterized protein)
- CG15450 (uncharacterized protein)
- Gcn5 (Gcn5 acetyltransferase)
- san (separation anxiety)
- CG31730 (uncharacterized protein)
- ScpX (Sterol carrier protein X-related thiolase)
- Gnpat (Glyceronephosphate O-acyltransferase)
- LPCAT (Lysophosphatidylcholine acyltransferase)
- yip2 (yippee interacting protein 2)
- Naa80 (N(alpha)-acetyltransferase 80)
- CG10183 (uncharacterized protein)
- CG14615 (uncharacterized protein)
- Gpat4 (Glycerol-3-phosphate acyltransferase 4)
- CG14219 (uncharacterized protein)
- CG16723 (uncharacterized protein)
- CG12990 (uncharacterized protein)
- CG13325 (uncharacterized protein)
- CG32645 (uncharacterized protein)
- CG14204 (uncharacterized protein)
- l(1)G0020 (lethal (1) G0020)
- Tcs3 (Threonyl-carbamoyl synthesis 3)
- drd (drop dead)
- CG11353 (uncharacterized protein)
- CG18858 (uncharacterized protein)
- CG1941 (uncharacterized protein)
- CG17707 (uncharacterized protein)
- speck (speck)
- eco (Establishment of cohesion)
- Naa20B (N(alpha)-acetyltransferase 20 B)
- CG1946 (uncharacterized protein)
- Acat1 (Acetyl-CoA acetyltransferase 1)
- CG4576 (uncharacterized protein)
- AANATL2 (Arylalkylamine N-acetyltransferase-like 2)
- CG4210 (uncharacterized protein)
- Naa60 (N(alpha)-acetyltransferase 60)
- Tcs4 (Threonyl-carbamoyl synthesis 4)
- CG31683 (uncharacterized protein)
- Naa30A (N(alpha)-acetyltransferase 30 A)
- Mtpbeta (Mitochondrial trifunctional protein beta subunit)
- CG10182 (uncharacterized protein)
- CG42329 (uncharacterized protein)

Further genes annotated to more specific terms (107):
Agpat2, CG5196, Elo68alpha, CG5214, CG17075, CG33110, CPT2, AANATL6, CG17197, bond, CG17195, nes, CG42566, CG31493, Sirt7, schlank, Agpat1, CG30008, Spt-I, CG5122, CG17196, Hat1, CG31522, CG31248, Alas,
eloF, oys, CG4956, CG4676, CG34348, nej, puml, lky, CG9458, beg, CRAT, PIG-Wb, CG18542, Lipt2, CG5265, ChAT, CG31523, Taf1, TfIIB, CG4483, Sirt1, FASN3, CG16904, AANATL5, CG17287,
whd, chm, Gcat, Elo68beta, CG17821, PIG-Wa, CG12863, AANATL7, mof, muc, Dnz1, CG6660, FASN2, Sirt2, Tip60, CG5326, CG8534, sit, Atat, Hip14, rasp, AANATL4, CG1894, CG8314, CG5880,
FASN1, Lipt1, CG2938, CG10344, enok, Baldspot, CG9459, Ykt6, CG18810, CG31141, Hgsnat, Dbct, Ada2b, app, CG13029, CG17198, Patsas, Sirt4, CG18609, CROT, Elovl7, Zdhhc8, Agpat3, CG1407, CG17375,
Agpat4, lace, Nmt, Sirt6, CG32939, CG32163, frj

GO term: acyltransferase activity, transferring groups other than amino-acyl groups
Catalysis of the transfer of an acyl group, other than amino-acyl, from one compound (donor) to another (acceptor).
Identifier: GO:0016747
Synonyms: transferase activity, transferring acyl groups other than amino-acyl groups
Parent terms: is a acyltransferase activity
Child terms with annotated genes: acetyl-CoA C-acyltransferase activity (6); fatty acid synthase activity (3); 3-oxoacyl-[acyl-carrier-protein] synthase activity (4); glycerol-3-phosphate O-acyltransferase activity (3); sterol O-acyltransferase activity (1); fatty acid elongase activity (20); carnitine O-acyltransferase activity (6); acetyltransferase activity (65); palmitoyltransferase activity (29); acylglycerol O-acyltransferase activity (9); malonyltransferase activity (2); succinyltransferase activity (2); lipoyltransferase activity (1); myristoyltransferase activity (2); protein-cysteine S-acyltransferase activity (25); glucosaminyl-phosphatidylinositol O-acyltransferase activity (2); O-linoleoyltransferase activity (1); lipoyl(octanoyl) transferase activity (1); dihydrolipoamide branched chain acyltransferase activity (1); phospholipid:diacylglycerol acyltransferase activity (1); 1-acylglycerophosphocholine O-acyltransferase activity (5); retinol O-fatty-acyltransferase activity (1); sphingosine N-acyltransferase activity (1); propionyl-CoA C2-trimethyltridecanoyltransferase activity (1); tRNA N(6)-L-threonylcarbamoyladenine synthase activity (2); lysophospholipid acyltransferase activity (9); 1-acylglycerophosphoserine O-acyltransferase activity (1); NAD-dependent protein lipoamidase activity (1); dihydrolipoyllysine-residue glutaryltransferase activity (1); protein N-acyltransferase activity (27); NAD-dependent protein demyristoylase activity (1); NAD-dependent protein depalmitoylase activity (1); NAD-dependent protein lysine deacylase activity (5); palmitoleoyltransferase activity (1)
